fbp1
Homo sapiens, Harmonizome dataset GeneRIF Biological Term Annotations

fructose-1,6-bisphosphatase 1. Fructose-1,6-bisphosphatase 1, a gluconeogenesis regulatory enzyme, catalyzes the hydrolysis of fructose 1,6-bisphosphate to fructose 6-phosphate and inorganic phosphate. Fructose-1,6-diphosphatase deficiency is associated with hypoglycemia and metabolic acidosis. [provided by RefSeq, Jul 2008] (NCBI Entrez Gene Database, 2203)

Set type: biological term
Association: gene-biological term associations from literature-supported statements describing functions of genes
Measurement: association by literature curation

Genes (11):
FBP1, FUBP1, FUBP3, G6PC1, KDM1A, KHSRP, KRAS, MYC, NFKB1, NPM1, USP22
